Organism: Homo sapiens
Source: ChEA3 tissue library, skin
Content: genes co-expressed with the factor in samples of this tissue

Co-expressed genes (300):
DRC7, CFAP206, SAXO2, DNAAF1, CYP2B7P, VWA3B, C1orf87, PLEKHG7, DNAH9, CFAP47, STOML3, LRGUK, CDHR3, DRC1, ANKRD66, SNTN, SPAG6, SCGB3A1, FAM81B, DNAH6, WDR38, WDR49, RSPH1, SERPINI2, HMGB3P7,
ERICH3, MAP3K19, RP11-141C7.3, WFDC6, CIMIP2B, ECT2L, RP11-129G17.2, DTHD1, SFTPA1, MUC4, CCDC187, CFAP77, SPEF2, RP1, SLC34A2, PIH1D2, SCGB1A1, CAPSL, HYDIN, RHOXF1, RGS22, KIAA0825, SPAG17, CENPUP2, CCDC60,
RP11-481N16.1, SFTPB, DNAH5, CIBAR2, COQ10A, TUBA4B, VWA3A, ZDHHC20P3, RP11-715G15.2, MTCO1P21, PRELID3BP5, RP3-382I10.2, UQCRFS1P3, OR7E155P, ENKUR, CYP2C8, OR5P1P, NANOGP4, C11orf16, KIR2DL4, AC018641.7, HLA-J, SRSF9P1, PLEKHS1, NCAPGP2,
CFAP91, RP4-735N21.1, CFAP43, RNFT1P2, RP11-550I15.1, CCDC180, OR7E37P, HNRNPDP1, TPT1P3, PRDX3P4, AC114812.9, DCDC1, BPIFB1, RP11-794P6.2, CYCSP38, NUTM2F, LRRC18, EGFEM1P, TCP11X2, DNAH12, CFAP210, AKAP14, RP11-434C1.6, NME8, CA10,
DNAH3, IL5RA, CIMIP1, DSCAML1, HNRNPA1P17, DYDC2, CFAP45, RP11-366L18.1, KATNBL1P6, ZDHHC11B, MORN5, C6, CFAP99, OR8R1P, HSP90AB3P, RP11-639F1.3, ZSCAN5DP, DNAH7, ANKDD1B, HMGB1P23, LRRC23, CP, OR7E36P, OR10D1P, LRRC46,
TCP11X1, OR52B4, RPL7P32, ENO4, CLXN, RPS24P14, PPP1R36, RP11-428G5.6, THAP12P7, CNTN5, AC073464.11, FANK1, OR4C4P, ZBBX, DNAI4, KB-1562D12.3, CFAP276, LRRIQ1, DUXAP1, CTC-535M15.1, RPL21P54, TPT1P12, CFAP58, DNAH10, DUSP18,
CCDC17, RPEL1, MS4A15, NUS1P2, MRPS36P4, CCDC39, CFAP73, PTPRT, CFAP126, OR52H2P, DNAH11, MUC16, CFAP100, SPCS2P3, CXCL17, DOC2A, RP11-311B14.1, GOLGA2P3Y, AQP4, DRC5, DNAI1, RP11-886H22.1, OR2W2P, KNDC1, RPS3AP47,
SLC5A7, FOXJ1, ABHD17AP1, RP4-635A23.3, DLEC1, RP13-644M16.1, CFAP221, ASB9P1, RP5-1092L12.2, CTC-441N14.4, C16orf89, HOATZ, KRT16P2, CDY6P, TMEM232, RP11-748H22.2, SETP14, WFDC2, ADGB, CFAP52, RP11-553D4.2, RP11-1280N14.3, RP11-255E6.5, DTX2P1, TPM3P7,
TSPAN19, ALMS1, RP3-407E4.3, NXF2B, SLC9C2, RP11-382A20.1, SP140, UBXN10, ANKUB1, AC007875.2, RP11-468N14.11, TEKT3, SLFN14, MTCO3P11, RSPH10B, MED21, STOX1, RP4-733B9.1, ECRG4, CLEC18B, SPATS1, ENPP7P2, DNAI2, KCNN3, LRRC10B,
MS4A8, ZMYND10, MAPK15, NPM1P24, ZNF862, MAGIX, RP11-432F4.2, FAM216B, RP11-566K19.5, CR392000.1, HCG27, DENND6B, RPL29P3, ARMC3, CAPN13, NME5, DNAAF11, AC008592.3, BNIP3P33, C6orf118, ABCA13, CEP126, SLC6A16, PTRH1, HLA-DMA,
RP11-308N19.5, IQCH, FRMPD2, RAB36, LRCH4, SMIM35, ROPN1L, RRP7BP, AC104978.1, TRAPPC2P2, ZNF519P1, ZNF474, RAB40AL, CNTNAP3P2, OR2D2, SPATA17, CFAP46, CTAGE15, CYP4B1, CFAP70, NDNF, LMNTD1, IQUB, RFX3, AP000687.1,
RP11-507K12.1, MEPE, IFNA21, RP11-159F24.2, REDIC1, FOLR1, MAX, CIMAP3, CYP11A1, CAPS, LRRC36, CYP4F29P, CABCOCO1, DNAAF3, CFAP65, ARHGEF38, AC018463.4, PGCKA1, MAK, MARCHF10, PSMA2P3, DRD1, GNA14, E2F8, RP11-191A15.1

Transcription factor: ARX (aristaless related homeobox)
